Disease: bile duct carcinoma
Species: Xenopus laevis
Database: Alliance of Genome Resources disease annotations
Description: A bile duct cancer that has material basis in abnormally proliferating cells derives from epithelial cells.
Identifier: DOID:4897
Parent terms: is a carcinoma; is a bile duct cancer
Child terms with annotated genes: bile duct adenocarcinoma (153)
Evidence codes: IEA electronic annotation

Associated genes (2):
- slc7a5.L (solute carrier family 7 member 5 L homeolog): marker via orthology, IEA based on SLC7A5 (Hsa)
- slc7a5.S (solute carrier family 7 member 5 S homeolog): marker via orthology, IEA based on SLC7A5 (Hsa)

Further genes annotated to more specific terms (151):
abcc2.L, adrb2.L, adrb2.S, alb.L, alb.S, alox5.L, alox5.S, anxa2.L, anxa2.S, apc.L, apc.S, apoa1.L, apoa1.S, arid1a.L, arid1a.S, atg101.L, atg101.S, bap1.L, bap1.S, becn1.L, braf.L, braf.S, cycs.L, cycs.S, ezh2.L,
ezh2.S, fas.S, faslg.L, faslg.S, fgf2.L, fgf2.S, fscn1.L, fscn1.S, fut1.L, fut1.S, fut2.L, fut2.S, gata6.L, gata6.S, gnas.L, gnas.S, gstm1.S, gstp1.L, hdac6.L, hgf.L, hgf.S, hsp90aa1.L, hsp90ab1.L, hsp90ab1.S, idh1.L,
idh1.S, idh2.L, idh2.S, il1r2.L, il4r.L, il4r.S, il6.L, il6.S, ins.L, ins.S, kit.L, kit.S, kmt2c.L, kmt2c.S, krasl.L, krasl.S, lrp1b.L, lrp1b.S, mdm2.L, mdm2.S, met.L, met.S, mgmt.L, mgmt.S, mki67.L,
mki67.S, mmp2.S, mmp9.2.L, mmp9.2.S, mmp9.S, mthfr.L, mthfr.S, muc2.L, muc4.L, muc4.S, muc5ac.L, muc5ac.S, muc6.L, ncam1.L, ncam1.S, nos2.L, nos2.S, notch1.L, notch1.S, ogg1.L, osbp2.L, osbp2.S, panx2.L, panx2.S, pawr.L,
pawr.S, pbrm1.L, pir.L, ppia.L, ppia.S, ppp3ca.L, ppp3ca.S, prex2.L, prex2.S, prss2.L, prss56.L, prss56.S, pten.L, pten.S, ptgs2.L, ptgs2.S, rac1.L, rassf8.L, rassf8.S, rnf43.L, rnf43.S, runx1.L, runx1.S, runx3.L, runx3.S,
slc4a4.L, slc4a4.S, slc60a1.L, slc60a1.S, smad10.L, smad10.S, smad4.L, smad4.S, socs3.L, socs3.S, socs3l.L, socs3l.S, sox2.L, sox2.S, tep1.L, tgfb1.L, tgfb1.S, thbs1.L, thbs1.S, ttr.L, ttr.S, wdhd1.L, wnt9a.L, wnt9a.S, xpo1.L,
xpo1.S
